Organism: Mus musculus (genes given as human orthologs)
Source: Harmonizome dataset MPO Gene-Phenotype Associations
Set type: phenotype
Association: gene-phenotype associations from phenotyping studies of knockout mice
Measurement: association by various assays depending on phenotype

Genes (53):
- ADIPOQ (adiponectin, C1Q and collagen domain containing)
- ADRB2 (adrenoceptor beta 2)
- AKR1A1 (aldo-keto reductase family 1 member A1)
- ALPL (alkaline phosphatase, biomineralization associated)
- ANKH (ANKH inorganic pyrophosphate transport regulator)
- ANO6 (anoctamin 6)
- APOE (apolipoprotein E)
- AXIN2 (axin 2)
- CALCB (calcitonin related polypeptide beta)
- CCN3 (cellular communication network factor 3)
- CEBPB (CCAAT enhancer binding protein beta)
- CLEC2D (C-type lectin domain family 2 member D)
- CNMD (chondromodulin)
- COL12A1 (collagen type XII alpha 1 chain)
- COL1A1 (collagen type I alpha 1 chain)
- CRTAP (cartilage associated protein)
- CSF1 (colony stimulating factor 1)
- CTHRC1 (collagen triple helix repeat containing 1)
- CTSK (cathepsin K)
- EIF2AK3 (eukaryotic translation initiation factor 2 alpha kinase 3)
- ENPP1 (ectonucleotide pyrophosphatase/phosphodiesterase 1)
- FGFR1 (fibroblast growth factor receptor 1)
- FGFR2 (fibroblast growth factor receptor 2)
- FGFR3 (fibroblast growth factor receptor 3)
- FZD9 (frizzled class receptor 9)
- GC (GC vitamin D binding protein)
- GJA1 (gap junction protein alpha 1)
- GSK3B (glycogen synthase kinase 3 beta)
- HIVEP3 (HIVEP zinc finger 3)
- HTR1B (5-hydroxytryptamine receptor 1B)
- IL6ST (interleukin 6 cytokine family signal transducer)
- IRS1 (insulin receptor substrate 1)
- KHDRBS1 (KH RNA binding domain containing, signal transduction associated 1)
- KITLG (KIT ligand)
- KL (klotho)
- LRP5 (LDL receptor related protein 5)
- MEPE (matrix extracellular phosphoglycoprotein)
- MGP (matrix Gla protein)
- NOS3 (nitric oxide synthase 3)
- NR3C1 (nuclear receptor subfamily 3 group C member 1)
- PLEKHO1 (pleckstrin homology domain containing O1)
- PTH1R (parathyroid hormone 1 receptor)
- RPS6KA3 (ribosomal protein S6 kinase A3)
- RUNX2 (RUNX family transcription factor 2)
- SATB2 (SATB homeobox 2)
- SIGLEC15 (sialic acid binding Ig like lectin 15)
- SLC39A13 (solute carrier family 39 member 13)
- SMURF1 (SMAD specific E3 ubiquitin protein ligase 1)
- SOST (sclerostin)
- SPP1 (secreted phosphoprotein 1)
- SUCO (SUN domain containing ossification factor)
- TNFSF11 (TNF superfamily member 11)
- WWOX (WW domain containing oxidoreductase)

Gene set: abnormal osteoblast physiology
any functional anomaly of a skeletogenic cell that secretes osteoid, is capable of producing mineralized (hydroxyapatite) matrix, is located adjacent to or within osteoid tissue, and arises from the transformation of a preosteoblast cell (Mammalian Phenotype Ontology, MP_0005006)
Link: http://www.informatics.jax.org/searches/Phat.cgi?id=MP:0005006
